ACTB
Homo sapiens, miEAA, NPInter precursor

microRNAs (9):
hsa-mir-1303, hsa-mir-150, hsa-mir-194-2, hsa-mir-196a-2, hsa-mir-206, hsa-mir-222, hsa-mir-24-1, hsa-mir-3176, hsa-mir-320a
